Organism: Danio rerio
Source: FishEnrichr library GO Molecular Function 2018
Set type: genes annotated to a Gene Ontology molecular function

Genes (10):
- bmpr1bb (bone morphogenetic protein receptor type 1Bb)
- acvr1l (activin A receptor, type 1 like)
- tgfbr1a (transforming growth factor, beta receptor 1 a)
- acvrl1 (activin A receptor like type 1)
- bmpr1aa (bone morphogenetic protein receptor type 1Aa)
- bmpr1ab (bone morphogenetic protein receptor type 1Ab)
- tgfbr1b (transforming growth factor, beta receptor 1 b)
- acvr1ba (activin A receptor type 1Ba)
- acvr1bb (activin A receptor type 1Bb)
- bmpr1ba (bone morphogenetic protein receptor type 1Ba)

Set: transforming growth factor beta receptor activity, type I (GO:0005025)
